leiomyosarcoma
Xenopus tropicalis, Alliance of Genome Resources disease annotations

A smooth muscle cancer that can arise almost anywhere in the body, but is most common in the uterus, abdomen, or pelvis.

Identifier: DOID:1967
Synonyms: leiomyosarcomas
Parent terms: is a sarcoma; is a smooth muscle cancer
Evidence codes: IEA electronic annotation

Associated genes (7):
- amhr2 (anti-Mullerian hormone receptor type II): marker via orthology, IEA based on AMHR2 (Hsa)
- cdkn2b (cyclin-dependent kinase inhibitor 2B): marker via orthology, IEA based on CDKN2A (Hsa)
- kdrl (kinase insert domain receptor like): marker via orthology, IEA based on FLT1 (Hsa)
- kit (KIT proto-oncogene receptor tyrosine kinase): marker via orthology, IEA based on KIT (Hsa)
- med12 (mediator complex subunit 12): implicated via orthology, IEA based on MED12 (Hsa)
- tert (telomerase reverse transcriptase): marker via orthology, IEA based on TERT (Hsa)
- xrn2 (5'-3' exoribonuclease): marker via orthology, IEA based on XRN2 (Hsa)
